thrombophilia due to thrombomodulin defect
Homo sapiens, Alliance of Genome Resources disease annotations

A thrombophilia characterized by increased risk of developing arterial but not venous thrombosis that has material basis in mutation in the THBD gene on chromosome 20p11.21.

Identifier: DOID:0111908
Synonyms: THBD-related bleeding disorder; THBD-related coagulopathy; THPH12; thrombomodulin-related bleeding disorder; thrombomodulin-related coagulopathy
Parent terms: is a autosomal genetic disease; is a thrombophilia
Evidence codes: IAGP association of genotype and phenotype

Associated genes (1):
- THBD (thrombomodulin): implicated, IAGP
